Organism: Homo sapiens
Source: GenCC gene-disease validity submissions

Genes (1):
- KY (kyphoscoliosis peptidase): supportive (autosomal recessive, Orphanet) PMID:27484770 PMID:27485408

Disease: kyphosis-lateral tongue atrophy-myofibrillar myopathy syndrome
Identifier: MONDO:0044647
